GNE
Homo sapiens, Harmonizome dataset Pathway Commons Protein-Protein Interactions

glucosamine (UDP-N-acetyl)-2-epimerase/N-acetylmannosamine kinase. The protein encoded by this gene is a bifunctional enzyme that initiates and regulates the biosynthesis of N-acetylneuraminic acid (NeuAc), a precursor of sialic acids. It is a rate-limiting enzyme in the sialic acid biosynthetic pathway. Sialic acid modification of cell surface molecules is crucial for their function in many biologic processes, including cell adhesion and signal transduction. Differential sialylation of cell surface molecules is also implicated in the tumorigenicity and metastatic behavior of malignant cells. Mutations in this gene are associated with sialuria, autosomal recessive inclusion body myopathy, and Nonaka myopathy. Alternative splicing of this gene results in transcript variants encoding different isoforms. [provided by RefSeq, Jul 2008] (NCBI Entrez Gene Database, 10020)

Link: http://www.ncbi.nlm.nih.gov/gene/10020
Set type: interacting protein
Association: protein-protein associations from low-throughput or high-throughput protein-protein interaction data
Measurement: association by data aggregation

Genes (247):
ACACA, ACSL4, ACSS2, ACTA2, ACTB, ACTG1, ACTN1, AGR2, AIMP1, ALYREF, ANPEP, ANXA11, ANXA2, ANXA7, AP1B1, AP3S1, ARCN1, ARF1, ARFGEF2, ARHGAP1, ARHGDIB, ARRB1, ASAH1, ATP6V1B2, ATP6V1H,
BABAM2, BAG6, BPNT1, BZW1, BZW2, C11orf58, CAND1, CAPG, CAPZA1, CAPZA2, CAPZB, CASP3, CBS, CCDC22, CD9, CES2, CFL1, CLTA, CLTC, CLTCL1, COASY, COG1, COG4, COG6, COPA,
COPB1, COPB2, COPG1, COPG2, COPS2, COPS3, COPS4, COPS5, COPS6, COPS7A, COPS7B, COPS8, COPZ1, CRMP1, CSE1L, CUL2, CUL3, CUL4A, CYFIP1, DCTN2, DNAAF5, DNM2, DRG1, DSTN, DTYMK,
DYNC1H1, ECPAS, EFHD2, EHD1, ELAVL1, ELMO1, ENO1, EPB41L2, ESYT1, EXOC4, EZR, FANCD2, FANCI, FASN, FIG4, FLNA, FLNB, FLNC, FNTB, FUBP1, G6PD, GABPA, GAPDH, GDI1, GLMN,
GPA33, GPN1, HMGB1, HUWE1, ILF3, IPO4, IPO5, IQGAP1, IQGAP2, IQGAP3, KCTD12, KIAA1549, KIF5B, KLC4, KNTC1, KPNB1, LAP3, LASP1, LDHA, LGALS4, LTN1, MAP7, MAPK3, MAPK8, MINPP1,
MROH1, MSN, MVB12A, MX1, MYH11, MYH14, MYH9, MYL12B, MYL6, MYL6B, MYO1B, MYO1C, MYO1E, MYO1F, MYO6, NADSYN1, NAP1L1, NCKAP1, NEDD4, NEDD8, NPM1, NTPCR, OLA1, OSBP, OXSR1,
PAICS, PCBP1, PCNA, PDCD6, PDIA3, PDXK, PFKFB2, PFKL, PFKM, PFKP, PHGDH, PIP4K2C, PKM, PLA2G4A, PLCD3, PLEK2, PLIN3, PLS1, PPIA, PPIB, PPP2R1A, PRDX1, PRKCA, PRKDC, PRPS2,
PTER, PYGB, RAB10, RAB11A, RAB11B, RAB3GAP1, RAB3GAP2, RAB5B, RAB5C, RAB7A, RAC1, RAC2, RACK1, RAN, RBM12, RCC2, RIF1, RSU1, SCP2, SEC23A, SEPTIN2, SEPTIN7, SEPTIN9, SERBP1, SERPINB1,
SERPINB6, SET, SGTA, SMARCAD1, SMG1, SNX2, SPTAN1, SPTBN1, SRP14, SRP68, SRP72, ST13P4, STARD10, STAT1, STAT3, STRN3, SUMO1, SUMO2, SUPT16H, TAGLN2, TALDO1, TKFC, TLN1, TMPO, TNPO1,
TP53I3, TPM3, TPT1, TRIM28, TSEN34, TTC39B, UBA1, UBC, UBE2O, UBQLN1, UBXN1, UNC45A, VAC14, VPS35, VSNL1, WDR11, XPO1, XPO5, XPO7, XPOT, ZBTB16, ZW10
